microRNA set: fibrinogen complex
Species: Homo sapiens
Database: miEAA, miRPathDB GO Cellular component mature

microRNAs (3):
- hsa-miR-29c-3p
- hsa-miR-29a-3p
- hsa-miR-29b-3p
